# stage

Organism: Homo sapiens
Source: Harmonizome dataset GeneRIF Biological Term Annotations
Set type: biological term
Association: gene-biological term associations from literature-supported statements describing functions of genes
Measurement: association by literature curation

Genes (1159):
ABCB1 ABCC11 ABCC2 ABCG2 ABL2 ACE ACE2 ACIN1 ACKR1 ACP3 ACP5 ACTA2 ACTN4 ACY1 ADA ADAM12 ADAM17 ADAM8 ADAMTS13 ADD1 ADGRE5 ADH1C ADIPOQ ADIPOR1 ADIPOR2
ADM ADRA1A ADRA1B ADRA1D AFP AGER AGPAT2 AGT AGTR1 AGTR2 AHR AHRR AHSG AICDA AIFM1 AIMP1 AJAP1 AKR1C1 AKR1C3 AKT1 AKT2 ALB ALDH1A1 ALDH1A3 ALDOA
ALK ALOX12 ALOX15 ALOX5 ALX1 AMACR AMFR AMH ANG ANGPT1 ANGPT2 ANO1 ANPEP ANXA1 ANXA2 ANXA3 ANXA5 APAF1 APC APCS APEX1 APOA1 APOB APOBEC3B APOD
APOE APOL1 APP AQP1 AQP3 AQP4 AQP8 AQP9 AR AREG ARF6 ARHGDIB ARID1A ART3 ATAD2 ATF2 ATG14 ATM ATOH1 ATRX AURKA AURKB AXL B2M B3GAT1
BACH2 BAD BAG1 BAP1 BAX BCHE BCL2 BCL2L12 BCL6 BDNF BECN1 BID BIN1 BIRC5 BLMH BMI1 BMP2 BMP4 BNIP3L BPIFA1 BRAF BRAP BRCA1 BRCA2 BRI3
BRMS1 BSG BTF3 BTG1 BTK BUB1B C1QBP C3 C7 CA1 CA2 CA9 CACNA1C CADM1 CALCA CALCOCO2 CALCR CAMK4 CAP1 CAPG CAPNS1 CAPRIN1 CARD10 CASP10 CASP14
CASP3 CASP8 CASP9 CASR CASS4 CAT CAV1 CBR3-AS1 CCL11 CCL2 CCL27 CCN1 CCN2 CCNA2 CCNB2 CCND1 CCND2 CCNE1 CCNG2 CCR2 CCR5 CCR7 CCZ1 CD151 CD163
CD226 CD24 CD274 CD34 CD36 CD38 CD4 CD40 CD40LG CD44 CD55 CD7 CD74 CD80 CD82 CD86 CD8A CD99 CDA CDC7 CDCP1 CDH1 CDH13 CDH17 CDH2
CDH3 CDH5 CDK1 CDK11A CDK11B CDK2AP1 CDKN1A CDKN1B CDKN1C CDKN2A CDKN2B CDX2 CEACAM1 CEACAM5 CEBPA CEBPB CEBPD CENPH CEP55 CES2 CETP CFB CFD CFTR CGB3
CHAF1A CHD1L CHD5 CHEK1 CHGA CHIA CHIT1 CHM CHRNA3 CHUK CLDN1 CLDN4 CLDN7 CLIC1 CLLU1 CLU CNGA1 CNOT12 CNR1 CNTN1 COL18A1 COL1A1 COL25A1 COL2A1 COL4A3
COL4A5 COMP COPS5 CORO1C CPB2 CRP CRYAB CSE1L CSF3 CSMD1 CST3 CST6 CSTA CTAG1B CTBP1 CTCF CTNNB1 CTNNBIP1 CTNND1 CTSB CTSD CTSS CTTN CWF19L1 CX3CR1
CXCL1 CXCL10 CXCL12 CXCL14 CXCL5 CXCL8 CXCR2 CXCR4 CXCR5 CYBA CYP17A1 CYP19A1 CYP1A1 CYP1A2 CYP1B1 CYP24A1 CYP26B1 CYP27B1 CYP2C9 CYP2F1 CYP3A5 DAB2IP DACH1 DAP DAP3
DAPK1 DCC DCTN1 DDX5 DEF6 DFFB DHX58 DIXDC1 DKC1 DKK1 DLG1 DLK1 DLX2 DMPK DNMT1 DNMT3B DPP4 DPPA3 DPT DPYD DSPP DTNA DYRK4 E2F1 E2F3
ECD ECT2 EDN1 EDN2 EDN3 EED EFEMP2 EFNA1 EGF EGFR EGLN1 EGR1 EGR3 EIF3E EIF4EBP1 EIF5A EIF5A2 ELAVL1 ELF1 ELN EMP1 ENG ENO2 EPAS1 EPB41
EPCAM EPHA1 EPHA10 EPHA2 EPO ERBB2 ERBB3 ERBB4 ERCC1 ERCC2 ERCC4 ERCC5 ERG ERLIN1 ESR1 ESR2 ESRRA ETS1 ETV4 ETV5 ETV6 EYA4 EZH2 EZR F3
F8 FABP1 FABP3 FANCD2 FANCL FAS FASLG FBLN1 FBN2 FBN3 FCGR3B FGF1 FGF10 FGF2 FGF23 FGFR1 FGFR2 FGFR3 FGFR4 FHIT FKBP8 FLNA FLOT1 FLT1 FLT3
FLT4 FN1 FNBP1 FNDC5 FOLH1 FOS FOXC2 FOXG1 FOXL1 FOXL2 FOXM1 FOXO1 FOXP3 FRAT1 FSCN1 FSCN2 FXYD5 FYN G3BP1 G6PD GAD2 GAGE1 GALNT3 GALNT5 GAPDH
GAS1 GAS6 GATA2 GATA3 GATA4 GBP1 GDF15 GEMIN2 GEN1 GFER GFI1B GH1 GHR GHRL GHSR GJB2 GLI1 GNL3 GP9 GPC3 GPT GREM1 GRN GSR GSS
GSTA1 GSTM1 GSTM4 GSTP1 GSTT1 GSTZ1 GUCA2A GZMB GZMK H19 H2AX H3C4 H4C6 HAND2-AS1 HBB HDAC1 HDAC7 HDGF HFE HGF HIF1A HILPDA HLA-B HLA-C HLA-DRB1
HLA-E HLA-G HMGA1 HMGB1 HMOX1 HNRNPA2B1 HNRNPH1 HOTAIR HOXA10 HOXA6 HOXA9 HOXB7 HOXB9 HOXC9 HOXD10 HP HPSE HRAS HS3ST2 HSP90B1 HSPA4 HSPA5 HSPA9 HTRA1 HTRA2
HTT ICAM1 ICOS ID1 ID2 ID4 IDO1 IFITM1 IFNA1 IFNAR2 IFNG IFNL3 IGF1 IGF1R IGF2 IGF2-AS IGF2BP3 IGFBP2 IGFBP3 IGFBP5 IGH IL10 IL13RA1 IL15 IL16
IL17A IL18 IL19 IL1B IL1R1 IL1RN IL2 IL22 IL24 IL2RA IL33 IL33R IL4 IL5 IL6 IL6R IL7 IL7R IL9 ILK INA INS INSR IRF4 IRS1
ITGA2B ITGA4 ITGA5 ITGAV ITGB1 ITGB2 ITGB3 ITLN1 JAK2 KAT5 KCNA3 KCNH1 KCNH2 KCNJ11 KCNQ1OT1 KDM1A KDM2B KDM4A KDR KEAP1 KHDRBS1 KIFC3 KIR2DL3 KISS1 KISS1R
KIT KITLG KL KLF17 KLF4 KLK1 KLK10 KLK11 KLK15 KLK3 KLK6 KLRG1 KLRK1 KRAS KRT17 KRT18 KRT19 KRT20 KRT7 L1CAM LACRT LAMA3 LCK LCN2 LCP1
LDLR LEF1 LEP LEPR LGALS1 LGALS2 LGALS3 LGALS3BP LGR5 LIF LIFR LIMK2 LIN28B LMNA LMNB1 LMO2 LMX1A LOXL1 LOXL2 LOXL3 LPA LTB4R2 LTF MACC1 MAGEA1
MAGEA3 MAML2 MAOB MAP1LC3A MAP2 MAP3K7 MAP4K4 MAP7 MAPK1 MAPK14 MAPK3 MAPK7 MAPK8 MAPT MASP2 MAVS MCAM MCL1 MCM4 MCM5 MDK MDM2 MDM4 MECOM MED19
MED26 MEF2D MEIS1 MEN1 MEPE MET MFN2 MGMT MIA MIA3 MICA MIF MIR1-1 MIR126 MIR130A MIR146A MIR148B MIR150 MIR151A MIR155 MIR17 MIR181B1 MIR182 MIR183 MIR185
MIR18A MIR192 MIR195 MIR199A1 MIR19A MIR200A MIR200C MIR203A MIR206 MIR21 MIR210 MIR218-1 MIR218-2 MIR221 MIR223 MIR27B MIR29A MIR29C MIR31 MIR375 MIR378A MIR421 MIR429 MIR760 MIR92A1
MIR92A2 MIR93 MKI67 MLH1 MMP1 MMP10 MMP13 MMP14 MMP2 MMP21 MMP3 MMP7 MMP8 MMP9 MOG MPO MSH2 MSLN MSN MST1R MSTN MT-CO2 MT1G MTA2 MTHFD1
MTHFR MTOR MTSS1 MUC1 MUC16 MUC2 MUC4 MUC5AC MX1 MYB MYBL2 MYC MYCN MYH9 NAGA NAIP NAMPT NANOG NAT1 NBN NCAM1 NDC80 NDRG2 NDUFA13 NES
NEWENTRY NF2 NFATC1 NFE4 NFKB1 NFKBIA NKX2-1 NKX3-1 NLRP3 NME1 NNMT NODAL NONO NOS2 NOS3 NOTCH1 NOTCH3 NOTCH4 NOX1 NPBWR1 NPHS2 NPM1 NPPB NPR1 NQO1
NR1H4 NR2F1 NR3C1 NRAS NRCAM NRP1 NSD2 NTN1 NUCLEOLIN NUMA1 NUP98 NUS1 OGG1 ONECUT1 OR51E2 PAEP PAK1 PAK2 PALB2 PAPSS1 PARK7 PARP1 PARVB PAX3 PAX5
PAX8 PBX1 PCDH10 PCDHGB6 PCNA PDCD1 PDCD4 PDGFA PDGFRA PDGFRB PDPN PEA15 PEBP1 PECAM1 PEPD PER1 PF4 PGD PGR PGRMC1 PGRMC2 PHB1 PIAS1 PIK3CA PIK3R1
PIM1 PIN1 PINK1 PIWIL1 PKM PLA2G2A PLA2G7 PLAUR PLS3 PMEL PML PNKD PNPLA3 PNPLA8 PODXL POLB PON1 POSTN POU5F1 PPARA PPARG PPFIA1 PPIA PPL PPP2CA
PPP4C PRAME PRDM2 PRDX1 PRDX2 PRG4 PRKCA PRKCD PRKDC PRKN PRNP PROCR PROM1 PROS1 PROX1 PSEN1 PSMD10 PTCH1 PTEN PTGS1 PTGS2 PTHLH PTK2 PTK2B PTP4A3
PTPN11 PTPN6 PTPRC PTTG1 PTX3 PUM1 PVT1 PXN RAB11A RAB27A RAB3GAP1 RAC1 RACGAP1 RACK1 RAD51 RAD51B RAD51C RAN RARB RASSF1 RB1 RBL2 RBP4 RECK RELA
RET RETN REXO6P RGS2 RHOBTB2 RHOC RICTOR RIOX2 RLBP1 ROCK1 ROR1 ROR2 RPL36 RPS27 RPTOR RRM1 RSF1 RUNX1 RUNX2 RUNX3 RXFP2 S100A11 S100A2 S100A4 S100A6
S100A8 S100A9 S100B S100P SALL4 SCGB1D2 SCGB3A1 SCN1A SCO1 SCO2 SDC1 SDC4 SDCBP SEC14L2 SELE SELENBP1 SELENOP SELL SELP SELPLG SEMG1 SENP1 SEPTIN9 SERPINA1 SERPINA3
SERPINB3 SERPINB4 SERPINB5 SERPINE1 SF3B1 SFPQ SFRP1 SFRP2 SFRP4 SFRP5 SFTPA1 SFTPD SH3PXD2A SHH SIPA1 SIRT1 SIRT3 SIX1 SKP2 SLC10A1 SLC22A1 SLC2A1 SLC38A3 SLC3A2 SLC4A1
SLC5A1 SLC6A4 SLC7A5 SMAD2 SMAD3 SMAD4 SMAD7 SMARCE1 SMN2 SNAI1 SNAI2 SNAPIN SNCA SNCB SNCG SOCS1 SOCS3 SOCS4 SOCS7 SOD1 SOD2 SORL1 SOST SOX17 SOX2
SOX9 SP1 SP100 SPA17 SPARC SPINK1 SPINT2 SPP1 SPRY2 SQLE SQSTM1 SRC SRD5A1 SRSF3 SSTR1 SSX1 SSX4 ST14 ST6GAL1 STAT1 STAT3 STMN1 STOML2 STX1A STX7
SUMO1 SUN5 SYK TAC1 TACSTD2 TAL1 TAP2 TARDBP TBX4 TCF21 TCF3 TCF4 TCL1A TDP1 TEP1 TERC TERF2 TERT TFE3 TFF1 TFPI2 TFRC TG TGFB1 TGFB1I1
TGFB2 TGFB3 TGFBR1 TGFBR2 THBS1 TIAM1 TIAM2 TIMELESS TIMP1 TIMP2 TIMP3 TKTL1 TLR1 TLR10 TLR2 TLR3 TLR4 TLR7 TMEM97 TMPRSS2 TMPRSS4 TNF TNFRSF10A TNFRSF10B TNFRSF11B
TNFRSF13C TNFRSF1A TNFRSF1B TNFRSF4 TNFRSF6B TNFRSF9 TNFSF10 TNFSF11 TNFSF12 TNFSF15 TNFSF8 TNNI3 TOP1 TOP2A TP53 TP53BP1 TP63 TPD52 TPI1 TRAF6 TREM1 TRPV1 TRPV2 TSG101 TSPAN1
TTBK1 TTK TUBB2A TUBB3 TWIST1 TXN TYMP TYMS UBE2I UBE4B UBXN1 UCMA UCN UHRF1 UNC5C USP22 UTP11 VAV3 VCAM1 VDR VEGFA VEGFC VEGFD VHL VIM
VKORC1 VSNL1 VTCN1 VWA2 WASF2 WASF3 WFDC2 WIF1 WNT1 WNT11 WNT5A WT1 WWP2 XIAP XPC XRCC1 XRCC3 XRCC5 XRCC6 YAP1 YBX1 YBX3 YWHAB YY1 ZAP70
ZEB2 ZFHX3 ZNF217 ZNF24 ZNF382 ZNF384 ZP1 ZP2 ZP3
